Vibrio parahaemolyticus RIMD 2210633: curated Gene Ontology annotations
Source: UniProt-GOA
Evidence codes: EXP inferred from experiment; IDA direct assay; IEP expression pattern; IPI physical interaction; ISS sequence or structural similarity

23S rRNA pseudouridine(1911/1915/1917) synthase activity (molecular function, GO:0160140)
- rluD (Ribosomal large subunit pseudouridine synthase D): enables, ISS

23S rRNA pseudouridine(746) synthase activity (molecular function, GO:0160142)
- rluA (Dual-specificity RNA pseudouridine synthase RluA): enables, ISS

AMPylase activity (molecular function, GO:0070733)
- vopS (Protein adenylyltransferase VopS): enables, IDA PMID:19039103; enables, IDA PMID:20410310

DNA-binding transcription repressor activity (molecular function, GO:0001217)
- VP2762 (Transcriptional regulator): enables, IPI with RefSeq:NC_004603.1 PMID:22984476
- VP2516 (HTH tetR-type domain-containing protein): enables, IPI with RefSeq:NC_004603.1 PMID:22506036

NAD-dependent protein lysine deacetylase activity (molecular function, GO:0034979)
- cobB (NAD-dependent protein deacylase): enables, EXP PMID:35325168

glycerol kinase activity (molecular function, GO:0004370)
- glpK (Glycerol kinase): enables, ISS

identical protein binding (molecular function, GO:0042802)
- VPA0675 (histidine kinase): enables, IPI with UniProtKB:Q87ID1 PMID:19748340; enables, IPI with UniProtKB:Q87ID1 PMID:22483119
- VPA1370 (WH2 domain-containing protein): enables, IPI with UniProtKB:Q87GE5 PMID:21873984; enables, IPI with UniProtKB:Q87GE5 PMID:21873985
- trkH (Trk system potassium uptake protein TrkH): enables, IPI with UniProtKB:Q87TN7 PMID:21317882

lipid binding (molecular function, GO:0008289)
- VP1683 (Type III secretion system effector VopR): enables, EXP PMID:24346350

phosphopyruvate hydratase activity (molecular function, GO:0004634)
- eno (Enolase): enables, EXP PMID:24430205

potassium channel activity (molecular function, GO:0005267)
- trkH: enables, IDA PMID:21317882

potassium ion binding (molecular function, GO:0030955)
- trkH: enables, IDA PMID:21317882

potassium:proton antiporter activity (molecular function, GO:0015386)
- nhaP2 (K(+)/H(+) antiporter NhaP2): enables, EXP PMID:16390457

protein binding (molecular function, GO:0005515)
- VPA0675: enables, IPI with UniProtKB:Q87ID2 PMID:22483119
- VPA0674 (Periplasmic binding protein/LacI sugar binding domain-containing protein): enables, IPI with UniProtKB:Q87ID1 PMID:22483119
- VPA1370: enables, IPI with UniProtKB:P68135 PMID:17942696; enables, IPI with UniProtKB:P68135 PMID:21873984; enables, IPI with UniProtKB:P68135 PMID:21873985

protein homodimerization activity (molecular function, GO:0042803)
- hemF (Oxygen-dependent coproporphyrinogen-III oxidase): enables, ISS
- trkH: enables, IDA PMID:21317882

ribonucleoside triphosphate phosphatase activity (molecular function, GO:0017111)
- VP0554 (Inosine/xanthosine triphosphatase): enables, ISS

small GTPase binding (molecular function, GO:0031267)
- vopS: enables, IDA PMID:19039103

tRNA pseudouridine(32) synthase activity (molecular function, GO:0160151)
- rluA: enables, ISS

transaldolase activity (molecular function, GO:0004801)
- tal (Transaldolase): enables, ISS

transcription cis-regulatory region binding (molecular function, GO:0000976)
- VP2762: enables, IPI with RefSeq:NC_004603.1 PMID:22984476
- VP2516: enables, IPI with RefSeq:NC_004603.1 PMID:22506036

cell outer membrane (cellular component, GO:0009279)
- ompK (Outer membrane protein OmpK): located in, ISS
- eno: located in, EXP PMID:24430205

cell surface (cellular component, GO:0009986)
- eno: located in, EXP PMID:24430205

cytoplasm (cellular component, GO:0005737)
- sdhE (FAD assembly factor SdhE): located in, ISS
- rluD: located in, ISS
- eno: located in, EXP PMID:24430205

extracellular region (cellular component, GO:0005576)
- eno: located in, EXP PMID:24430205

host cell nucleus (cellular component, GO:0042025)
- cobB: located in, EXP PMID:35325168

plasma membrane (cellular component, GO:0005886)
- nhaB (Na(+)/H(+) antiporter NhaB): located in, EXP PMID:16390457
- nhaP2: located in, EXP PMID:16390457
- VP1155 (Short-chain diamines transporter): located in, ISS
- nhaA (Na(+)/H(+) antiporter NhaA): located in, EXP PMID:16390457
- zntB (Zinc transport protein ZntB): located in, ISS
- malF (Maltose/maltodextrin transport system permease protein MalF): located in, ISS
- malG (Maltose/maltodextrin transport system permease protein MalG): located in, ISS
- trkH: located in, ISS

protein-DNA complex (cellular component, GO:0032993)
- VP2762: part of, IPI with RefSeq:NC_004603.1 PMID:22984476
- VP2516: part of, IPI with RefSeq:NC_004603.1 PMID:22506036

SOS response (biological process, GO:0009432)
- VP1865 (Site-specific recombinase IntIA): involved in, EXP PMID:21529368

glycerol metabolic process (biological process, GO:0006071)
- glpK: involved in, ISS

negative regulation of DNA-templated transcription (biological process, GO:0045892)
- lexA (LexA repressor): involved in, EXP PMID:21529368
- VP2762: involved in, IEP PMID:22984476
- VP2516: involved in, IEP PMID:22506036

potassium ion transmembrane transport (biological process, GO:0071805)
- trkH: involved in, IDA PMID:21317882

symbiont-mediated perturbation of host small GTPase-mediated signal transduction (biological process, GO:0044082)
- vopS: involved in, IDA PMID:19039103
